# cullin family protein binding

Organism: Sus scrofa
Source: Gene Ontology annotations
Aspect: molecular function
Evidence codes: IBA biological aspect of ancestor; IEA electronic annotation

Binding to a member of the cullin family, hydrophobic proteins that act as scaffolds for ubiquitin ligases (E3).

Genes annotated directly (4):
- A0A4X1V5P2: enables, IBA
- ANAPC11 (anaphase promoting complex subunit 11): enables, IEA; IBA
- KCTD2 (potassium channel tetramerization domain containing 2): enables, IBA
- KCTD5 (potassium channel tetramerization domain containing 5): enables, IBA

Genes annotated directly: enables, IBA; IEA (8):
CCDC22, DCUN1D2, DCUN1D3, DCUN1D4, DCUN1D5, KLHL36, RBX1, SKP1

Genes annotated directly: enables, IEA (7):
- BTBD1 (BTB domain containing 1)
- KCTD6 (potassium channel tetramerization domain containing 6)
- MCCC1 (methylcrotonyl-CoA carboxylase subunit 1)
- RNF7 (ring finger protein 7)
- KCTD9 (potassium channel tetramerization domain containing 9)
- ASB2 (ankyrin repeat and SOCS box containing 2)
- KLHL9 (kelch like family member 9)

Identifier: GO:0097602
Parent terms: is a protein binding
